Set: histone acetylation
Species: Homo sapiens
Database: Harmonizome dataset GO Biological Process Annotations 2023
Description: The modification of a histone by the addition of an acetyl group. (Gene Ontology, GO_0016573)
Link: http://amigo.geneontology.org/amigo/term/GO_0016573
Set type: biological process
Association: gene-biological process associations from curated gene annotations
Measurement: association by literature curation

Genes (61):
ACTB, ACTL6A, ACTL6B, ATXN7, ATXN7L3, BRD8, CPA4, CREBBP, DMAP1, DR1, ENY2, EP300, EP400, EPC1, EPC2, ING3, KAT14, KAT2A, KAT2B, KAT5, MAP3K7, MBIP, MBTD1, MEAF6, MORF4L1,
MORF4L2, MRGBP, MSL3, MSL3B, NAA40, NAA60, PHF20L1, POLE3, RUVBL1, RUVBL2, SF3B3, SF3B5, SGF29, SUPT20H, SUPT3H, SUPT7L, TADA2A, TADA2B, TADA3, TAF10, TAF12, TAF2, TAF4, TAF5, TAF5L,
TAF6, TAF6L, TAF7, TAF9, TMEM98, TRRAP, USP22, VPS72, WDR5, YEATS2, YEATS4
